KIF23 (Homo sapiens): relations recorded in curated interaction databases (part 2 of 2)

KIF23 interacts with MTX3 (BioGRID) [PMID 31586073]; MVP (BioGRID) [PMID 31586073]; MYBBP1A (BioGRID) [PMID 31586073]; MYC (BioGRID) [PMID 29467282, 36424410]; MYH10 (BioGRID) [PMID 31586073]; MYH11 (BioGRID) [PMID 31586073]; MYH14 (BioGRID) [PMID 31586073]; MYH9 (BioGRID) [PMID 31586073]; MYL12B (BioGRID) [PMID 31586073]; MYL6 (BioGRID) [PMID 31586073]; MYL9 (BioGRID) [PMID 31586073]; MYO1A (BioGRID) [PMID 31586073]; MYO1B (BioGRID) [PMID 31586073]; MYO1C (BioGRID) [PMID 31586073]; MYO1E (BioGRID) [PMID 31586073]; MYO1F (BioGRID) [PMID 31586073]; MYO5A (BioGRID) [PMID 31586073]; MYO5B (BioGRID) [PMID 31586073]; MYO5C (BioGRID) [PMID 31586073]; MYO9B (BioGRID) [PMID 31586073]; MYOC (BioGRID) [PMID 31586073]; NAA40 (BioGRID) [PMID 33916271]; NANP (BioGRID) [PMID 31586073]; NAP1L1 (BioGRID) [PMID 31586073]; NAT10 (BioGRID) [PMID 31586073].
KIF23 interacts with NAXE (BioGRID) [PMID 31586073]; NCBP1 (BioGRID) [PMID 31586073]; NCL (BioGRID) [PMID 31586073]; NDNF (BioGRID) [PMID 31586073]; NDUFA4 (BioGRID) [PMID 31586073]; NDUFA9 (BioGRID) [PMID 31586073]; NDUFAB1 (BioGRID) [PMID 31586073]; NDUFS3 (BioGRID) [PMID 31586073]; NEGR1 (BioGRID) [PMID 31586073]; NGDN (BioGRID) [PMID 31586073]; NIFK (BioGRID) [PMID 31586073]; NIN (BioGRID) [PMID 31586073]; NIP7 (BioGRID) [PMID 31586073]; NKRF (BioGRID) [PMID 31586073]; NLRP13 (BioGRID) [PMID 31586073]; NMNAT1 (BioGRID) [PMID 31586073]; NOC2L (BioGRID) [PMID 31586073]; NOC3L (BioGRID) [PMID 31586073]; NOL10 (BioGRID) [PMID 31586073]; NOL11 (BioGRID) [PMID 31586073]; NOL6 (BioGRID) [PMID 31586073]; NOL8 (BioGRID) [PMID 31586073]; NOLC1 (BioGRID) [PMID 31586073]; NONO (BioGRID) [PMID 31586073]; NOP14 (BioGRID) [PMID 31586073].
KIF23 interacts with NOP16 (BioGRID) [PMID 31586073]; NOP2 (BioGRID) [PMID 31586073]; NOP56 (BioGRID) [PMID 31586073]; NOP58 (BioGRID) [PMID 31586073]; NPM1 (BioGRID) [PMID 31586073]; NSD1 (BioGRID) [PMID 31586073]; NUAK1 (IntAct/BioGRID) [PMID 32707033]; NUBP2 (BioGRID) [PMID 31586073]; NUFIP2 (BioGRID) [PMID 31586073]; NUP155 (BioGRID) [PMID 31586073]; NUP93 (BioGRID) [PMID 35831314]; NUPR1 (BioGRID) [PMID 32780723]; NVL (BioGRID) [PMID 31586073]; NXF1 (BioGRID) [PMID 22658674]; OBSL1 (BioGRID) [PMID 31343991]; OPA1 (BioGRID) [PMID 31586073]; OPTN (BioGRID) [PMID 33545068]; OTOA (BioGRID) [PMID 31586073]; OTUD4 (BioGRID) [PMID 31586073]; OXNAD1 (BioGRID) [PMID 31586073]; OXSR1 (BioGRID) [PMID 31586073]; P4HB (BioGRID) [PMID 31586073]; PABPC1 (BioGRID) [PMID 31586073]; PABPC1L (BioGRID) [PMID 31586073]; PABPC1L2A (BioGRID) [PMID 31586073].
KIF23 interacts with PABPC1L2B (BioGRID) [PMID 31586073]; PABPC3 (BioGRID) [PMID 31586073]; PABPC4 (BioGRID) [PMID 31586073]; PABPC4L (BioGRID) [PMID 31586073]; PACSIN3 (BioGRID) [PMID 31586073]; PADI1 (BioGRID) [PMID 31586073]; PARP1 (BioGRID) [PMID 34079125]; PAX1 (BioGRID) [PMID 31586073]; PCBP1 (BioGRID) [PMID 31586073]; PCBP2 (BioGRID) [PMID 31586073]; PCBP3 (BioGRID) [PMID 31586073]; PCLO (BioGRID) [PMID 31586073]; PCMT1 (BioGRID) [PMID 31586073]; PDCD11 (BioGRID) [PMID 31586073]; PDCD6 (BioGRID) [PMID 31586073]; PDHB (BioGRID) [PMID 31586073]; PDIA3 (BioGRID) [PMID 31586073]; PDIA6 (BioGRID) [PMID 31586073]; PELP1 (BioGRID) [PMID 31586073]; PER2 (BioGRID) [PMID 33961781]; PES1 (BioGRID) [PMID 31586073]; PFKL (BioGRID) [PMID 31586073]; PFKM (BioGRID) [PMID 31586073]; PGAM5 (BioGRID) [PMID 31586073]; PHB2 (BioGRID) [PMID 31586073].
KIF23 interacts with PHETA2 (BioGRID) [PMID 31586073]; PHGDH (BioGRID) [PMID 31586073]; PHIP (BioGRID) [PMID 31586073]; PHKA1 (BioGRID) [PMID 31586073]; PHKA2 (BioGRID) [PMID 31586073]; PHLDB2 (IntAct/BioGRID) [PMID 26496610, 31586073]; PHLPP1 (BioGRID) [PMID 33397691]; PIK3R1 (BioGRID) [PMID 26839216]; PIPSL (BioGRID) [PMID 31586073]; PKLR (BioGRID) [PMID 8524282]; PKP2 (BioGRID) [PMID 31586073]; PLAUR (BioGRID) [PMID 31586073]; PLEC (BioGRID) [PMID 31586073]; PLEKHA4 (BioGRID) [PMID 31091453]; PLK1 (BioGRID/HPRD) [PMID 8524282, 31730000]; PNKD (BioGRID) [PMID 31586073]; PNN (BioGRID) [PMID 31586073]; PNPLA5 (BioGRID) [PMID 31586073]; POLDIP2 (BioGRID) [PMID 31586073]; POLR1C (BioGRID) [PMID 31586073]; POR (BioGRID) [PMID 31586073]; POTEE (BioGRID) [PMID 31586073]; POTEKP (BioGRID) [PMID 31586073]; PPHLN1 (BioGRID) [PMID 31586073]; PPIA (BioGRID) [PMID 31586073].
KIF23 interacts with PPIAL4A (BioGRID) [PMID 31586073]; PPIB (BioGRID) [PMID 31586073]; PPIG (BioGRID) [PMID 31586073]; PPP1CA (BioGRID) [PMID 31586073]; PPP1CB (BioGRID) [PMID 31586073]; PPP1CC (BioGRID) [PMID 31586073]; PPP1R12A (BioGRID) [PMID 31586073]; PPP1R9B (BioGRID) [PMID 31586073]; PPP2CA (IntAct/HPRD) [PMID 18201571]; PPP2R5E (IntAct/HPRD) [PMID 18201571]; PRC1 (BioGRID) [PMID 15297875, 31586073]; PRDX1 (BioGRID) [PMID 31586073]; PRDX5 (BioGRID) [PMID 31586073]; PRDX6 (BioGRID) [PMID 31586073]; PRKAR2A (BioGRID) [PMID 31586073]; PRKCI (BioGRID) [PMID 26344197]; PRKCQ (BioGRID) [PMID 31586073]; PRKDC (BioGRID) [PMID 31586073]; PRKN (BioGRID) [PMID 35509820]; PRP4K (BioGRID) [PMID 31586073]; PRPF38A (BioGRID) [PMID 31586073]; PRPF38B (BioGRID) [PMID 31586073]; PRPF40A (BioGRID) [PMID 31586073]; PRPF6 (BioGRID) [PMID 31586073]; PRPF8 (BioGRID) [PMID 31586073].
KIF23 interacts with PRPH (BioGRID) [PMID 31586073]; PRPS2 (BioGRID) [PMID 31586073]; PRSS3 (BioGRID) [PMID 31586073]; PSMA1 (BioGRID) [PMID 31586073]; PSMC1 (BioGRID) [PMID 31586073]; PSMC3 (BioGRID) [PMID 31586073]; PSMC6 (BioGRID) [PMID 31586073]; PSMD1 (BioGRID) [PMID 31586073]; PSMD12 (BioGRID) [PMID 31586073]; PSMD2 (BioGRID) [PMID 31586073]; PTCD2 (BioGRID) [PMID 31586073]; PTGES3 (BioGRID) [PMID 31586073]; PUF60 (BioGRID) [PMID 31586073]; PUM3 (BioGRID) [PMID 31586073]; PURA (BioGRID) [PMID 31586073]; PUS1 (BioGRID) [PMID 31586073]; PWP2 (BioGRID) [PMID 31586073]; PYCR1 (BioGRID) [PMID 31586073]; PYCR2 (BioGRID) [PMID 31586073]; QPCTL (BioGRID) [PMID 31586073]; RAB10 (BioGRID) [PMID 31586073]; RAB11FIP3 (IntAct) [PMID 18511905]; RAB1A (BioGRID) [PMID 31586073]; RAB3D (BioGRID) [PMID 31586073]; RAB5A (BioGRID) [PMID 31586073].
KIF23 interacts with RAB6A (BioGRID) [PMID 31586073]; RAB9A (BioGRID) [PMID 31586073]; RACGAP1 (IntAct/DIP/BioGRID/HPRD) [PMID 11782313, 11942621, 18201571, 22580824, 22750944, 22939629 and 7 more]; RAI14 (BioGRID) [PMID 31586073]; RALGAPA2 (BioGRID) [PMID 31586073]; RALY (BioGRID) [PMID 31586073]; RALYL (BioGRID) [PMID 31586073]; RAN (BioGRID) [PMID 31586073]; RAP2C (BioGRID) [PMID 31586073]; RARA (BioGRID) [PMID 31586073]; RBM12B (BioGRID) [PMID 31586073]; RBM14 (BioGRID) [PMID 31586073]; RBM17 (BioGRID) [PMID 31586073]; RBM25 (BioGRID) [PMID 31586073]; RBM34 (BioGRID) [PMID 30217970]; RBMX (BioGRID) [PMID 31586073]; RBMXL1 (BioGRID) [PMID 31586073]; RBMXL2 (BioGRID) [PMID 31586073]; RBMXL3 (BioGRID) [PMID 31586073]; RFC1 (BioGRID) [PMID 31586073]; RFC4 (BioGRID) [PMID 31586073]; RFC5 (BioGRID) [PMID 31586073]; RFX5 (BioGRID) [PMID 31586073]; RHOC (BioGRID) [PMID 31586073]; RICTOR (BioGRID) [PMID 31586073].
KIF23 interacts with RING1 (BioGRID) [PMID 35831314]; RNASEL (IntAct) [PMID 20875083]; RNASET2 (BioGRID) [PMID 31586073]; RNH1 (BioGRID) [PMID 33961781]; RNMT (BioGRID) [PMID 26344197]; RNPS1 (IntAct/BioGRID) [PMID 26496610, 31586073]; RPAP1 (BioGRID) [PMID 31586073]; RPF2 (BioGRID) [PMID 31586073]; RPGRIP1L (IntAct/BioGRID) [PMID 26638075]; RPL10 (BioGRID) [PMID 31586073]; RPL10A (BioGRID) [PMID 31586073]; RPL10L (BioGRID) [PMID 31586073]; RPL11 (BioGRID) [PMID 31586073]; RPL12 (BioGRID) [PMID 31586073]; RPL13 (BioGRID) [PMID 31586073]; RPL13A (BioGRID) [PMID 31586073]; RPL14 (BioGRID) [PMID 31586073]; RPL15 (BioGRID) [PMID 31586073, 33961781]; RPL17 (BioGRID) [PMID 31586073]; RPL18 (BioGRID) [PMID 31586073]; RPL18A (BioGRID) [PMID 31586073]; RPL19 (BioGRID) [PMID 31586073]; RPL21 (BioGRID) [PMID 31586073]; RPL22 (BioGRID) [PMID 31586073]; RPL22L1 (BioGRID) [PMID 31586073].
KIF23 interacts with RPL23 (BioGRID) [PMID 31586073]; RPL23A (BioGRID) [PMID 31586073]; RPL24 (BioGRID) [PMID 31586073]; RPL26 (BioGRID) [PMID 31586073]; RPL26L1 (BioGRID) [PMID 31586073]; RPL27 (BioGRID) [PMID 31586073]; RPL27A (BioGRID) [PMID 31586073]; RPL28 (BioGRID) [PMID 31586073]; RPL29 (BioGRID) [PMID 31586073]; RPL3 (BioGRID) [PMID 31586073]; RPL31 (BioGRID) [PMID 31586073]; RPL32 (BioGRID) [PMID 31586073]; RPL34 (BioGRID) [PMID 31586073]; RPL35 (BioGRID) [PMID 31586073]; RPL35A (BioGRID) [PMID 31586073]; RPL36 (BioGRID) [PMID 31586073]; RPL38 (BioGRID) [PMID 31586073]; RPL4 (BioGRID) [PMID 31586073]; RPL5 (BioGRID) [PMID 31586073]; RPL6 (BioGRID) [PMID 31586073]; RPL7 (BioGRID) [PMID 31586073]; RPL7A (BioGRID) [PMID 31586073]; RPL8 (BioGRID) [PMID 31586073]; RPL9 (BioGRID) [PMID 31586073]; RPL9P7 (BioGRID) [PMID 31586073].
KIF23 interacts with RPL9P8 (BioGRID) [PMID 31586073]; RPLP0 (BioGRID) [PMID 31586073]; RPLP0P6 (BioGRID) [PMID 31586073]; RPLP1 (BioGRID) [PMID 31586073]; RPLP2 (BioGRID) [PMID 31586073]; RPN1 (BioGRID) [PMID 31586073]; RPS10 (BioGRID) [PMID 31586073]; RPS11 (BioGRID) [PMID 31586073]; RPS12 (BioGRID) [PMID 31586073]; RPS13 (BioGRID) [PMID 31586073]; RPS14 (BioGRID) [PMID 31586073]; RPS15 (BioGRID) [PMID 31586073]; RPS15A (BioGRID) [PMID 31586073]; RPS16 (BioGRID) [PMID 31586073]; RPS17 (BioGRID) [PMID 31586073]; RPS18 (BioGRID) [PMID 31586073]; RPS19 (BioGRID) [PMID 31586073]; RPS2 (BioGRID) [PMID 31586073]; RPS20 (BioGRID) [PMID 31586073]; RPS23 (BioGRID) [PMID 31586073]; RPS24 (BioGRID) [PMID 31586073]; RPS26 (BioGRID) [PMID 31586073]; RPS26P11 (BioGRID) [PMID 31586073]; RPS27 (BioGRID) [PMID 31586073]; RPS27L (BioGRID) [PMID 31586073].
KIF23 interacts with RPS28 (BioGRID) [PMID 31586073]; RPS29 (BioGRID) [PMID 31586073]; RPS3 (BioGRID) [PMID 31586073]; RPS3A (BioGRID) [PMID 31586073]; RPS4X (BioGRID) [PMID 31586073]; RPS4Y1 (BioGRID) [PMID 31586073]; RPS4Y2 (BioGRID) [PMID 31586073]; RPS5 (BioGRID) [PMID 31586073]; RPS6 (BioGRID) [PMID 31586073]; RPS7 (BioGRID) [PMID 31586073]; RPS8 (BioGRID) [PMID 31586073]; RPS9 (BioGRID) [PMID 31586073]; RRAS2 (BioGRID) [PMID 31586073]; RRP12 (BioGRID) [PMID 31586073]; RRP15 (BioGRID) [PMID 31586073]; RRP1B (IntAct) [PMID 20926688]; RRP8 (BioGRID) [PMID 31586073]; RRS1 (BioGRID) [PMID 31586073]; RSF1 (BioGRID) [PMID 35831314]; RSL1D1 (BioGRID) [PMID 31586073]; RTCB (BioGRID) [PMID 31586073]; RTN4RL2 (BioGRID) [PMID 31586073]; RTRAF (BioGRID) [PMID 31586073]; RTTN (BioGRID) [PMID 31586073]; RUVBL1 (BioGRID) [PMID 31586073].
KIF23 interacts with RYBP (IntAct) [PMID 34316702]; S100A2 (BioGRID) [PMID 33961781]; SAFB (BioGRID) [PMID 31586073]; SAFB2 (BioGRID) [PMID 31586073]; SAMD4A (BioGRID) [PMID 31586073]; SAMM50 (BioGRID) [PMID 31586073]; SAP18 (BioGRID) [PMID 31586073]; SBSN (BioGRID) [PMID 31586073]; SCLT1 (IntAct/BioGRID) [PMID 26638075]; SDHA (BioGRID) [PMID 31586073]; SEC23A (BioGRID) [PMID 31586073]; SEC31A (BioGRID) [PMID 31586073]; SERBP1 (BioGRID) [PMID 31586073]; SF3B1 (BioGRID) [PMID 31586073]; SF3B2 (BioGRID) [PMID 31586073]; SF3B3 (BioGRID) [PMID 31586073]; SF3B4 (BioGRID) [PMID 31586073]; SF3B6 (BioGRID) [PMID 31586073]; SFN (IntAct/BioGRID) [PMID 15778465, 31586073, 36931259]; SFPQ (BioGRID) [PMID 31586073]; SH3KBP1 (BioGRID) [PMID 19531213]; SHCBP1 (IntAct/BioGRID) [PMID 26496610, 31586073, 35271311, 35831314]; SHMT2 (BioGRID) [PMID 31586073]; SIRT6 (BioGRID) [PMID 34244565]; SIRT7 (BioGRID) [PMID 22586326].
KIF23 interacts with SKP1 (BioGRID) [PMID 31586073]; SLC15A4 (BioGRID) [PMID 31586073]; SLC16A8 (BioGRID) [PMID 31586073]; SLC25A22 (BioGRID) [PMID 31586073]; SLC25A6 (BioGRID) [PMID 31586073]; SLC27A2 (BioGRID) [PMID 31586073]; SLC32A1 (BioGRID) [PMID 31586073]; SLC39A7 (BioGRID) [PMID 31586073]; SLC3A2 (BioGRID) [PMID 31586073]; SLIRP (BioGRID) [PMID 31586073]; SLX4 (BioGRID) [PMID 37071664]; SLX9 (BioGRID) [PMID 31586073]; SMAD9 (BioGRID) [PMID 31586073]; SMARCA5 (BioGRID) [PMID 35831314]; SMN1 (BioGRID) [PMID 31586073]; SMN2 (BioGRID) [PMID 31586073]; SMNDC1 (BioGRID) [PMID 26344197]; SNRNP200 (BioGRID) [PMID 31586073]; SNRNP70 (BioGRID) [PMID 31586073]; SNRPB (BioGRID) [PMID 31586073]; SNRPC (BioGRID) [PMID 31586073]; SNRPD2 (BioGRID) [PMID 31586073]; SNRPD3 (BioGRID) [PMID 31586073]; SNRPE (BioGRID) [PMID 31586073]; SNU13 (BioGRID) [PMID 31586073].
KIF23 interacts with SON (BioGRID) [PMID 31586073]; SOX2 (BioGRID) [PMID 21280222]; SPAG9 (BioGRID) [PMID 31586073]; SPECC1 (BioGRID) [PMID 31586073]; SPTAN1 (BioGRID) [PMID 31586073]; SPTBN1 (BioGRID) [PMID 31586073]; SPTY2D1 (BioGRID) [PMID 31586073]; SQSTM1 (BioGRID) [PMID 31586073]; SRP68 (BioGRID) [PMID 31586073]; SRP72 (BioGRID) [PMID 31586073]; SRPK1 (BioGRID) [PMID 31586073]; SRPRB (BioGRID) [PMID 31586073]; SRRM1 (BioGRID) [PMID 31586073]; SRRM2 (BioGRID) [PMID 31586073]; SRRT (BioGRID) [PMID 35831314]; SRSF1 (BioGRID) [PMID 31586073]; SRSF10 (BioGRID) [PMID 31586073]; SRSF12 (BioGRID) [PMID 31586073]; SRSF2 (BioGRID) [PMID 31586073]; SRSF3 (BioGRID) [PMID 31586073]; SRSF5 (BioGRID) [PMID 31586073]; SRSF6 (BioGRID) [PMID 31586073]; SRSF7 (BioGRID) [PMID 31586073]; SRSF8 (BioGRID) [PMID 31586073]; SRSF9 (BioGRID) [PMID 31586073].
KIF23 interacts with SSB (BioGRID) [PMID 31586073]; SSR4 (BioGRID) [PMID 31586073]; SSRP1 (BioGRID) [PMID 31586073, 35831314]; STAG2 (BioGRID) [PMID 31010829]; STAG3 (BioGRID) [PMID 31586073]; STAU1 (BioGRID) [PMID 31586073]; STAU2 (BioGRID) [PMID 31586073]; STK11 (IntAct/BioGRID) [PMID 14676191]; STK24 (BioGRID) [PMID 31586073]; STK26 (BioGRID) [PMID 31586073]; STOML2 (BioGRID) [PMID 31586073]; STRBP (BioGRID) [PMID 31586073]; SUGP2 (BioGRID) [PMID 31586073]; SUMO2 (BioGRID) [PMID 32786267]; SUPT16H (BioGRID) [PMID 31586073, 35831314]; SURF4 (BioGRID) [PMID 31586073]; SVIL (BioGRID) [PMID 31586073]; SYNCRIP (BioGRID) [PMID 31586073]; TADA2B (BioGRID) [PMID 31586073]; TAMM41 (BioGRID) [PMID 31586073]; TARDBP (BioGRID) [PMID 31586073]; TAX1BP1 (BioGRID) [PMID 33545068]; TBCK (IntAct/BioGRID) [PMID 32707033]; TBL3 (BioGRID) [PMID 31586073]; TCEA1 (BioGRID) [PMID 26344197].
KIF23 interacts with TERF2IP (BioGRID) [PMID 34079125]; TG (BioGRID) [PMID 31586073]; THAP12 (BioGRID) [PMID 31586073]; THAP5 (BioGRID) [PMID 31586073]; THOC2 (BioGRID) [PMID 31586073]; THRAP3 (BioGRID) [PMID 31586073]; TIMM44 (BioGRID) [PMID 31586073]; TIPARP (BioGRID) [PMID 35439318]; TJP1 (BioGRID) [PMID 31586073]; TJP2 (BioGRID) [PMID 31586073]; TLK2 (IntAct) [PMID 33323470]; TMOD3 (BioGRID) [PMID 31586073]; TMPO (BioGRID) [PMID 31586073]; TMPRSS2 (BioGRID) [PMID 34709727]; TNFRSF21 (BioGRID) [PMID 31586073]; TNNC2 (BioGRID) [PMID 31586073]; TNPO2 (BioGRID) [PMID 31586073]; TNRC18 (BioGRID) [PMID 31586073]; TOLLIP (BioGRID) [PMID 33545068]; TOMM70 (BioGRID) [PMID 31586073]; TOP1 (BioGRID) [PMID 31586073]; TOP1MT (BioGRID) [PMID 31586073]; TOP2A (BioGRID) [PMID 31586073]; TOP2B (BioGRID) [PMID 31586073]; TOP3B (BioGRID) [PMID 34709727].
KIF23 interacts with TPD52L2 (BioGRID) [PMID 31586073]; TRA2A (BioGRID) [PMID 31586073]; TRA2B (BioGRID) [PMID 31586073]; TRAP1 (BioGRID) [PMID 31586073]; TRIM27 (BioGRID) [PMID 31586073]; TRIM32 (BioGRID) [PMID 31586073]; TRIM37 (BioGRID) [PMID 31586073]; TRIM56 (BioGRID) [PMID 31586073]; TRIM67 (BioGRID) [PMID 36215168]; TRIP13 (BioGRID) [PMID 31586073]; TRMT10C (BioGRID) [PMID 31586073]; TRPC1 (BioGRID) [PMID 31586073]; TSFM (BioGRID) [PMID 31586073]; TTC22 (BioGRID) [PMID 31586073]; TTLL6 (BioGRID) [PMID 31586073]; TUBA4A (BioGRID) [PMID 31586073]; TUBG1 (DIP) [PMID 26297806]; TUFM (BioGRID) [PMID 31586073]; TUT7 (BioGRID) [PMID 31586073]; TXLNA (BioGRID) [PMID 31586073]; TXNDC12 (BioGRID) [PMID 31586073]; TXNDC5 (BioGRID) [PMID 31586073]; U2AF1 (BioGRID) [PMID 31586073]; U2AF2 (BioGRID) [PMID 31586073]; UBC (IntAct) [PMID 20360068, 26496610].
KIF23 interacts with UBE2A (BioGRID) [PMID 28031328]; UBE2O (BioGRID) [PMID 31586073, 36273042]; UBR5 (BioGRID) [PMID 31586073]; UBTF (BioGRID) [PMID 31586073]; UHRF1 (BioGRID) [PMID 31586073]; UPF1 (BioGRID) [PMID 31586073]; USP5 (BioGRID) [PMID 31586073]; USP7 (IntAct/BioGRID) [PMID 26496610, 31586073]; USP8 (BioGRID/HPRD) [PMID 18329369]; USP9Y (BioGRID) [PMID 31586073]; UTP14A (BioGRID) [PMID 31586073]; UTP15 (BioGRID) [PMID 31586073]; UTP18 (BioGRID) [PMID 31586073]; UTP3 (BioGRID) [PMID 31586073]; UTP4 (BioGRID) [PMID 31586073]; UTS2 (BioGRID) [PMID 31586073]; VDAC2 (BioGRID) [PMID 31586073]; VIM (BioGRID) [PMID 31586073]; VIRMA (BioGRID) [PMID 35831314]; VLDLR (BioGRID) [PMID 31586073]; VMP1 (IntAct/BioGRID) [PMID 30833792]; VTN (BioGRID) [PMID 31586073]; WDR11 (BioGRID) [PMID 35831314]; WDR12 (BioGRID) [PMID 31586073]; WDR3 (BioGRID) [PMID 31586073].
KIF23 interacts with WDR33 (BioGRID) [PMID 31586073]; WDR36 (BioGRID) [PMID 31586073]; WDR43 (BioGRID) [PMID 31586073]; WDR5 (BioGRID) [PMID 25666610]; WDR62 (IntAct/DIP) [PMID 26297806]; WDR75 (BioGRID) [PMID 31586073]; XDH (BioGRID) [PMID 31586073]; XPNPEP3 (BioGRID) [PMID 31586073]; XPO1 (BioGRID) [PMID 31586073]; XRCC5 (BioGRID) [PMID 31586073]; XRCC6 (BioGRID) [PMID 22939629, 31586073]; XRN2 (BioGRID) [PMID 31586073]; YARS2 (BioGRID) [PMID 31586073]; YBX1 (BioGRID) [PMID 31586073]; YBX3 (BioGRID) [PMID 31586073]; YES1 (BioGRID) [PMID 31586073]; YTHDC2 (BioGRID) [PMID 31586073]; YTHDF3 (BioGRID) [PMID 31586073]; YWHAB (IntAct/BioGRID/HPRD) [PMID 15324660, 17353931, 26496610, 28514442, 31586073, 33961781 and 2 more]; YWHAE (IntAct/BioGRID) [PMID 17979178, 31586073, 35271311, 36931259]; YWHAG (IntAct/BioGRID/HPRD) [PMID 15324660, 17353931, 20451386, 25658096, 26496610, 28514442 and 4 more]; YWHAH (IntAct/BioGRID) [PMID 14676191, 17979178, 26496610, 28514442, 31586073, 33961781 and 2 more]; YWHAQ (IntAct/BioGRID) [PMID 15161933, 17353931, 28514442, 31586073, 33961781, 35271311 and 1 more]; YWHAZ (IntAct/BioGRID) [PMID 14676191, 15161933, 20451386, 22580824, 28514442, 31586073 and 3 more]; ZBP1 (BioGRID) [PMID 31586073].
KIF23 interacts with ZC3H13 (BioGRID) [PMID 35831314]; ZC3H18 (BioGRID) [PMID 31586073]; ZC3HAV1 (BioGRID) [PMID 31586073]; ZFC3H1 (BioGRID) [PMID 31586073]; ZFP91 (BioGRID) [PMID 35831314]; ZNF142 (BioGRID) [PMID 31586073]; ZNF200 (BioGRID) [PMID 31586073]; ZNF326 (BioGRID) [PMID 31586073]; ZNF451 (BioGRID) [PMID 31586073]; ZRANB2 (BioGRID) [PMID 31586073].
KIF23 is in a complex with BMI1 (CORUM) [PMID 15009096]; CBX3 (CORUM) [PMID 15009096]; CBX8 (CORUM) [PMID 15009096]; CENPA (CORUM) [PMID 15009096]; CENPB (CORUM) [PMID 15009096]; CENPC (CORUM) [PMID 15009096]; CENPH (CORUM) [PMID 15009096]; CENPI (CORUM) [PMID 15009096]; CENPK (CORUM) [PMID 15009096]; CENPL (CORUM) [PMID 15009096]; CENPM (CORUM) [PMID 15009096]; CENPO (CORUM) [PMID 15009096]; CENPU (CORUM) [PMID 15009096]; COBLL1 (CORUM) [PMID 15009096]; CUL4A (CORUM) [PMID 15009096]; DDB1 (CORUM) [PMID 15009096]; DHX38 (CORUM) [PMID 15009096]; ECT2 (CORUM) [PMID 16236794]; FBL (CORUM) [PMID 15009096]; HSPA5 (CORUM) [PMID 15009096]; HSPA8 (CORUM) [PMID 15009096]; NUP93 (CORUM) [PMID 15009096]; PLPPR3 (CORUM) [PMID 15009096]; RACGAP1 (CORUM) [PMID 11782313, 15009096, 16236794]; RING1 (CORUM) [PMID 15009096].
KIF23 is in a complex with RNF2 (CORUM) [PMID 15009096]; RSF1 (CORUM) [PMID 15009096]; SHCBP1 (CORUM) [PMID 15009096]; SMARCA5 (CORUM) [PMID 15009096]; SRRT (CORUM) [PMID 15009096]; SSRP1 (CORUM) [PMID 15009096]; SUPT16H (CORUM) [PMID 15009096]; VIRMA (CORUM) [PMID 15009096]; WDR11 (CORUM) [PMID 15009096]; WTAP (CORUM) [PMID 15009096]; ZC3H13 (CORUM) [PMID 15009096]; ZFP91 (CORUM) [PMID 15009096].